Organism: Mus musculus
Source: Rat Genome Database disease ontology annotations
Evidence codes: IDA direct assay; IEP expression pattern; IGI genetic interaction; IMP mutant phenotype; ISO sequence orthology

Genes annotated directly (128):
- Add2 (adducin 2): IMP PMID:19838659
- Cubn (cubilin): ISO from ClinVar PMID:15024727
- Havcr1 (hepatitis A virus cellular receptor 1): ISO PMID:16467126; ISO from CTD PMID:19225054
- Lamb2 (laminin, beta 2): ISO PMID:21511833
- mt-Atp6 (ATP synthase 6, mitochondrial): ISO from ClinVar PMID:25741868
- Tlr9 (toll-like receptor 9): IMP PMID:23467932; ISO PMID:22787315
- Cd8a (CD8 subunit alpha): IEP PMID:9713350
- Inf2 (inverted formin, FH2 and WH2 domain containing): ISO from ClinVar PMID:20023659
- Wdr19 (WD repeat domain 19): ISO from ClinVar PMID:23683095
- Agt (angiotensinogen): ISO from CTD PMID:12937228
- Clu (clusterin): treatment, ISO PMID:18274700
- Lrp2 (low density lipoprotein receptor-related protein 2): ISO from ClinVar PMID:25741868
- Pon1 (paraoxonase 1): ISO PMID:9591753
- Cacna1h (calcium channel, voltage-dependent, T type, alpha 1H subunit): ISO from ClinVar PMID:25741868
- Tmem67 (transmembrane protein 67): ISO PMID:11095650
- Gatm (glycine amidinotransferase (L-arginine:glycine amidinotransferase)): ISO from ClinVar PMID:25741868
- Col4a5 (collagen, type IV, alpha 5): ISO from ClinVar PMID:10561141 | onset, ISO PMID:34675305
- Zeb2 (zinc finger E-box binding homeobox 2): ISO PMID:31784544
- Slc26a3 (solute carrier family 26, member 3): ISO from ClinVar PMID:18847625
- Clcnkb (chloride channel, voltage-sensitive Kb): ISO from ClinVar PMID:20810575
- Ager (advanced glycosylation end product-specific receptor): susceptibility, ISO PMID:12606536
- Kcnj10 (potassium inwardly-rectifying channel, subfamily J, member 10): ISO from ClinVar PMID:19426954
- C6 (complement component 6): ISO PMID:2672823
- Ncf2 (neutrophil cytosolic factor 2): ISO PMID:22326221 | ameliorates, ISO PMID:22326221
- Vipas39 (VPS33B interacting protein, apical-basolateral polarity regulator, spe-39 homolog): ISO from ClinVar PMID:20190753
- Myh9 (myosin, heavy polypeptide 9, non-muscle): ISO PMID:21910715; ISO from ClinVar PMID:25741868 | disease progression, ISO PMID:20200500
- Pkd1 (polycystin 1, transient receptor potential channel interacting): ISO from ClinVar PMID:17582161
- Muc16 (mucin 16): ISO from CTD PMID:12169874
- Ppara (peroxisome proliferator activated receptor alpha): ISO from CTD PMID:16054168
- Apoe (apolipoprotein E): ISO from ClinVar PMID:10432380; ISO from CTD PMID:20842518
- Ptgs2 (prostaglandin-endoperoxide synthase 2): ISO from CTD PMID:19643929
- Pla2g7 (phospholipase A2, group VII (platelet-activating factor acetylhydrolase, plasma)): ISO PMID:10430976
- Cd40lg (CD40 ligand): ISO from ClinVar PMID:25741868
- Mmp2 (matrix metallopeptidase 2): ameliorates, ISO PMID:37643020
- Sod1 (superoxide dismutase 1, soluble): ISO from CTD PMID:2273594
- Crebbp (CREB binding protein): ISO from ClinVar PMID:25741868
- Snrpd1 (small nuclear ribonucleoprotein D1): IDA PMID:16418806
- Col4a4 (collagen, type IV, alpha 4): ISO from ClinVar PMID:11375996
- Il6 (interleukin 6): ISO PMID:19377212
- Pak2 (p21 (RAC1) activated kinase 2): ISO from CTD PMID:20071462
- Itgb4 (integrin beta 4): ISO from ClinVar PMID:25741868
- Alox5ap (arachidonate 5-lipoxygenase activating protein): ISO from CTD PMID:12649539
- Nup107 (nucleoporin 107): ISO from ClinVar PMID:25558065
- Notch3 (notch 3): ISO from ClinVar PMID:25741868
- Lep (leptin): ISO from CTD PMID:25205467
- Il1rn (interleukin 1 receptor antagonist): ISO PMID:12138282; ISO from CTD PMID:9370186
- Scnn1a (sodium channel, nonvoltage-gated 1 alpha): ISO from CTD PMID:11752024
- B2m (beta-2 microglobulin): ISO PMID:17634209; ISO from CTD PMID:33857584
- Optn (optineurin): ISO PMID:25096716
- Ifng (interferon gamma): ISO from CTD PMID:3091246
- mt-Tl1 (tRNA leucine 1, mitochondrial): ISO from ClinVar PMID:10799437
- Cd55 (CD55 molecule, decay accelerating factor for complement): ISO PMID:12427125
- Ifnb1 (interferon beta 1, fibroblast): ameliorates, ISO PMID:17942968
- Trpc6 (transient receptor potential cation channel, subfamily C, member 6): IGI PMID:23385000; ISO PMID:31784544
- Notch2 (notch 2): ISO from ClinVar PMID:16773578
- Vwf (Von Willebrand factor): ISO from ClinVar PMID:16985174
- Fga (fibrinogen alpha chain): ISO from ClinVar PMID:25741868
- Tctn2 (tectonic family member 2): ISO from ClinVar PMID:17576681
- Dpp4 (dipeptidylpeptidase 4): ISO from CTD PMID:2880436
- Hnf1b (HNF1 homeobox B): ISO from ClinVar PMID:19639018
- Mafb (MAF bZIP transcription factor B): ISO from ClinVar PMID:25741868
- Slc38a8 (solute carrier family 38, member 8): ISO from ClinVar PMID:25741868
- Pbx1 (pre B cell leukemia homeobox 1): ISO from ClinVar PMID:25741868
- Tsc1 (TSC complex subunit 1): ISO from ClinVar PMID:25741868
- Clcn5 (chloride channel, voltage-sensitive 5): ISO from CTD PMID:15719255; ISO from ClinVar PMID:15895257
- Col4a3 (collagen, type IV, alpha 3): ISO from ClinVar PMID:25741868
- Nck1 (non-catalytic region of tyrosine kinase adaptor protein 1): ISO from CTD PMID:19443634
- Myo1e (myosin IE): ISO from ClinVar PMID:28492532
- Med12 (mediator complex subunit 12): ISO from ClinVar PMID:25741868
- Hif1a (hypoxia inducible factor 1, alpha subunit): ISO PMID:31784544
- Dnase1 (deoxyribonuclease I): ISO from CTD PMID:22479529
- Cyp11b2 (cytochrome P450, family 11, subfamily b, polypeptide 2): ISO from ClinVar PMID:25741868
- Cdc73 (cell division cycle 73, Paf1/RNA polymerase II complex component): ISO from ClinVar PMID:25741868
- Spp1 (secreted phosphoprotein 1): ISO from CTD PMID:11972865
- Rhoa (ras homolog family member A): ISO from CTD PMID:19955829
- Cxcl10 (C-X-C motif chemokine ligand 10): ISO PMID:16382022
- Pak1 (p21 (RAC1) activated kinase 1): ISO from CTD PMID:20071462
- Ctsl (cathepsin L): ISO from CTD PMID:3669494
- Ace (angiotensin I converting enzyme): severity, ISO PMID:10193250 | treatment, ISO PMID:10844603
- H2-Eb1 (histocompatibility 2, class II antigen E beta): ISO from CTD PMID:11436868
- Agtr1a (angiotensin II receptor, type 1a): ISO from CTD PMID:17021606; ISO PMID:20042458
- Nr4a1 (nuclear receptor subfamily 4, group A, member 1): ISO from CTD PMID:24722447
- Ren1 (renin 1 structural): ISO from CTD PMID:2046802
- Nckap5 (NCK-associated protein 5): ISO PMID:21257920
- Ofd1 (OFD1, centriole and centriolar satellite protein): ISO from ClinVar PMID:16783569
- Anks6 (ankyrin repeat and sterile alpha motif domain containing 6): ISO PMID:7933831
- Fras1 (Fraser extracellular matrix complex subunit 1): ISO from ClinVar PMID:25741868
- Tmem163 (transmembrane protein 163): ISO PMID:21257920
- Dgke (diacylglycerol kinase, epsilon): ISO from ClinVar PMID:23274426
- Fas (Fas cell surface death receptor): ISO from CTD PMID:26590112
- Nppb (natriuretic peptide type B): ISO PMID:26063669
- Nphs1 (nephrosis 1, nephrin): IMP PMID:12039968
- Rab38 (RAB38, member RAS oncogene family): ISO PMID:15758045
- Vtn (vitronectin): ISO PMID:9621282
- Alb (albumin): ISO from CTD PMID:1011057; ISO PMID:8677191
- Sorcs1 (sortilin-related VPS10 domain containing receptor 1): ISO PMID:23780848
- Nck2 (non-catalytic region of tyrosine kinase adaptor protein 2): ISO from CTD PMID:19443634
- Gusb (glucuronidase, beta): ISO from CTD PMID:2880436
- Nphp4 (nephronophthisis 4 (juvenile) homolog (human)): ISO from ClinVar PMID:25741868
- Bicc1 (BicC family RNA binding protein 1): ISO from ClinVar PMID:25741868
- Pax2 (paired box 2): ISO from ClinVar PMID:20221250
- Cybb (cytochrome b-245, beta polypeptide): ISO from CTD PMID:20116427
- H2-Aa (histocompatibility 2, class II antigen A, alpha): ISO from CTD PMID:11436868
- Sdc1 (syndecan 1): ISO PMID:16622173
- Wt1 (WT1 transcription factor): ISO from ClinVar PMID:15665984
- Rrm2b (ribonucleotide reductase M2 B (TP53 inducible)): ISO from ClinVar PMID:21951382
- Mpv17 (MpV17 mitochondrial inner membrane protein): ISO from CTD PMID:18818194
- Lepr (leptin receptor): ISO PMID:20159938; ISO PMID:27465994; ISO from CTD PMID:36066211
- Lmx1b (LIM homeobox transcription factor 1 beta): ISO from CTD PMID:19147669
- Dhcr7 (7-dehydrocholesterol reductase): ISO from ClinVar PMID:25741868
- Klf11 (Kruppel-like transcription factor 11): ISO from ClinVar PMID:25741868
- Cfh (complement component factor h): ISO PMID:22815489
- H2-M2 (histocompatibility 2, M region locus 2): ISO from CTD PMID:3459889
- Icam1 (intercellular adhesion molecule 1): ISO PMID:22681549
- Scarb2 (scavenger receptor class B, member 2): ISO from ClinVar PMID:25741868
- Tgfb1 (transforming growth factor, beta 1): ISO from CTD PMID:12937228 | ameliorates, ISO PMID:23249995
- Slc9a1 (solute carrier family 9 (sodium/hydrogen exchanger), member 1): ISO PMID:31250553
- Nherf1 (NHERF family PDZ scaffold protein 1): ISO from ClinVar PMID:25741868
- F7 (coagulation factor VII): ISO PMID:509177
- Hr (Hr, lysine demethylase and nuclear receptor corepressor): ISO PMID:21325752
- Vegfa (vascular endothelial growth factor A): ISO from CTD PMID:22808199
- Umod (uromodulin): ISO from ClinVar PMID:12414825
- Add3 (adducin 3): ISO PMID:32029431
- Pomc (pro-opiomelanocortin-alpha): ISO from CTD PMID:4368615
- Mme (membrane metallo endopeptidase): ISO from ClinVar PMID:25741868
- Nphs2 (nephrosis 2, podocin): ISO from ClinVar PMID:11805166
- Mgat5 (mannoside acetylglucosaminyltransferase 5): ISO PMID:21257920
- Ctsb (cathepsin B): ISO from CTD PMID:3669494

Genes annotated directly: ISO from ClinVar (7):
- Cd46 (CD46 antigen, complement regulatory protein)
- Col7a1 (collagen, type VII, alpha 1)
- Ep300 (E1A binding protein p300)
- Foxd2 (forkhead box D2)
- Prmt7 (protein arginine N-methyltransferase 7)
- Pros1 (protein S (alpha))
- Sin3a (SIN3 transcription regulator family member A)

Further genes annotated to more specific terms (204):
A2m, Acat1, Acmsd, Actr2, Adm, Agxt, Akr1b1, Alg1, Alms1, Alox12, Alox5, Amn, Angpt1, Angpt2, Anln, Anxa5, Apoa1, Apob, Apoc2, Apoc3, Arhgap24, Arhgdia, Avil, Axdnd1, Baiap2,
Bglap, Bmp7, C3, Casp1, Casr, Cat, Cblif, Ccl1, Ccl11, Ccl4, Ccl7, Cd2, Cd36, Cd38, Cd59a, Cd59b, Cdkn1a, Cfi, Cfl1, Ciita, Cnksr2, Col1a1, Col4a1, Col4a2, Coq2,
Coq8b, Cp, Cpb2, Crb2, Crp, Csf1, Cst3, Ctns, Cttn, Cx3cl1, Cx3cr1, Cxcr4, Cyp11a1, Cyp27b1, Cyp3a13, Daam2, Ddc, Ddit3, Des, Dgat1, Dhtkd1, Dicer1, Dkc1, Drd1, Ece1,
Edn1, Ednra, Ednrb, Emp2, Eng, Epo, F2, F3, Fat1, Fbn1, Fgf2, Gata3, Ggt1, Gnaq, Gon7, Gp1ba, Gpam, Gpc5, Gpx1, Gpx3, Gpx4, Guca2b, H2-Ab1, Hadhb, Hc,
Hpse, Hsd11b2, Igf1, Igfals, Il13, Il17a, Il1b, Il2, Il4, Il5, Ins2, Itga3, Itgb2, Itsn1, Itsn2, Jak2, Kank2, Kank4, Kcnj1, Kirrel1, Kirrel2, Lage3, Lama5, Lgals1, Lipc,
Magi2, Mir130a, Mir145a, Mir155, Mir322, Mmp1a, Mmp9, Mthfr, Nek8, Nes, Nfkbia, Nos1, Nos1ap, Nppa, Nr3c1, Nup133, Nup160, Nup205, Nup85, Nup93, Osgep, Pdpn, Pdss2, Piga, Pigt,
Plce1, Podxl, Ppargc1a, Ppp2r5d, Pth, Ptpro, Ptpru, Pycard, Rag1, Ren2, Retn, Runx2, Scnn1b, Scnn1g, Serpinc1, Serpine1, Serpinf1, Sgpl1, Sh2b3, Shc1, Slc35f1, Smad1, Smarcal1, Soat1, Soat2,
Sod2, Spink1, Srebf2, Star, Stat6, Synpo, Tbc1d8b, Tfpi, Tmem63c, Tnf, Tnfrsf11b, Tnfrsf13b, Tns2, Tprkb, Trf, Trp53rka, Trpc3, Trpc5, Tslp, Ttc21b, Vcam1, Vim, Vldlr, Wdr4, Wdr73,
Xdh, Xpo5, Yrdc, Zfp592

Disease: proteinuria
A kidney disease that is characterized by the presence of excess proteins in the urine.
Identifier: DOID:576
Synonyms: proteinurias
Parent terms: is a kidney disease; is a Urination Disorders; is a Urological Manifestations
Child terms with annotated genes: Donnai-Barrow syndrome (1); nephrosis (202); hemoglobinuria (8); Albuminuria (75); Chronic Benign Proteinuria (1); Imerslund-Grasbeck Syndrome (3)
